GO term: positive regulation of ubiquinone biosynthetic process
Species: Homo sapiens
Database: Gene Ontology annotations
Description: Any process that activates or increases the frequency, rate or extent of ubiquinone biosynthetic process.
Identifier: GO:1904775
Synonyms: positive regulation of coenzyme Q biosynthesis; positive regulation of coenzyme Q biosynthetic process; positive regulation of ubiquinone anabolism; positive regulation of ubiquinone biosynthesis; positive regulation of ubiquinone formation; positive regulation of ubiquinone synthesis
Parent terms: is a positive regulation of biosynthetic process; is a regulation of ubiquinone biosynthetic process; is a positive regulation of small molecule metabolic process
Regulates: positively regulates ubiquinone biosynthetic process
Aspect: biological process
Evidence codes: IMP mutant phenotype

Genes annotated directly (1):
- PPTC7 (protein phosphatase targeting COQ7): involved in, IMP PMID:30267671
